positive regulation of cytoskeleton organization
Homo sapiens, Harmonizome dataset GO Biological Process Annotations 2015

Any process that activates or increases the frequency, rate or extent of the formation, arrangement of constituent parts, or disassembly of cytoskeletal structures. (Gene Ontology, GO_0051495)

Link: http://amigo.geneontology.org/amigo/term/GO:0051495
Set type: biological process

Genes (145):
- ABI2 (abl interactor 2)
- ACTR2 (actin related protein 2)
- ACTR3 (actin related protein 3)
- ACTR3B (actin related protein 3B)
- ACTR3C (actin related protein 3C)
- ALOX15 (arachidonate 15-lipoxygenase)
- APC (APC regulator of Wnt signaling pathway)
- APOA1 (apolipoprotein A1)
- ARF6 (ARF GTPase 6)
- ARHGEF10 (Rho guanine nucleotide exchange factor 10)
- ARHGEF15 (Rho guanine nucleotide exchange factor 15)
- ARL2 (ARF like GTPase 2)
- ARPC1A (actin related protein 2/3 complex subunit 1A)
- ARPC1B (actin related protein 2/3 complex subunit 1B)
- ARPC2 (actin related protein 2/3 complex subunit 2)
- ARPC3 (actin related protein 2/3 complex subunit 3)
- ARPC5 (actin related protein 2/3 complex subunit 5)
- ARPC5L (actin related protein 2/3 complex subunit 5 like)
- BAG4 (BAG cochaperone 4)
- BAIAP2L1 (BAR/IMD domain containing adaptor protein 2 like 1)
- BCAS3 (BCAS3 microtubule associated cell migration factor)
- BECN1 (beclin 1)
- BMP10 (bone morphogenetic protein 10)
- BRAF (B-Raf proto-oncogene, serine/threonine kinase)
- BRK1 (BRICK1 subunit of SCAR/WAVE actin nucleating complex)
- C15orf62 (chromosome 15 open reading frame 62)
- CARMIL1 (capping protein regulator and myosin 1 linker 1)
- CAV3 (caveolin 3)
- CCL11 (C-C motif chemokine ligand 11)
- CCL21 (C-C motif chemokine ligand 21)
- CCL24 (C-C motif chemokine ligand 24)
- CCL26 (C-C motif chemokine ligand 26)
- CCN2 (cellular communication network factor 2)
- CCNB1 (cyclin B1)
- CCR7 (C-C motif chemokine receptor 7)
- CDC42EP1 (CDC42 effector protein 1)
- CDC42EP2 (CDC42 effector protein 2)
- CDC42EP3 (CDC42 effector protein 3)
- CDC42EP4 (CDC42 effector protein 4)
- CDC42EP5 (CDC42 effector protein 5)
- CDK5 (cyclin dependent kinase 5)
- CDKN1B (cyclin dependent kinase inhibitor 1B)
- CFL1 (cofilin 1)
- CFL2 (cofilin 2)
- CLIP1 (CAP-Gly domain containing linker protein 1)
- CSF3 (colony stimulating factor 3)
- CTTN (cortactin)
- CYFIP1 (cytoplasmic FMR1 interacting protein 1)
- DLG1 (discs large MAGUK scaffold protein 1)
- DSTN (destrin, actin depolymerizing factor)
- EDN1 (endothelin 1)
- EPHA1 (EPH receptor A1)
- EVL (Enah/Vasp-like)
- F2RL1 (F2R like trypsin receptor 1)
- FER (FER tyrosine kinase)
- FES (FES proto-oncogene, tyrosine kinase)
- FHOD1 (formin homology 2 domain containing 1)
- FMN1 (formin 1)
- GPR65 (G protein-coupled receptor 65)
- GRB2 (growth factor receptor bound protein 2)
- GSN (gelsolin)
- HAX1 (HCLS1 associated protein X-1)
- HCK (HCK proto-oncogene, Src family tyrosine kinase)
- HRAS (HRas proto-oncogene, GTPase)
- ICAM1 (intercellular adhesion molecule 1)
- IQGAP2 (IQ motif containing GTPase activating protein 2)
- ITGB1BP1 (integrin subunit beta 1 binding protein 1)
- JMY (junction mediating and regulatory protein, p53 cofactor)
- KATNB1 (katanin regulatory subunit B1)
- KIRREL1 (kirre like nephrin family adhesion molecule 1)
- KISS1R (KISS1 receptor)
- LIMK1 (LIM domain kinase 1)
- MAP3K1 (mitogen-activated protein kinase kinase kinase 1)
- MAPT (microtubule associated protein tau)
- MLST8 (MTOR associated protein MLST8)
- MTOR (mechanistic target of rapamycin kinase)
- MTSS1 (MTSS I-BAR domain containing 1)
- MYLK3 (myosin light chain kinase 3)
- MYOC (myocilin)
- NCK1 (NCK adaptor protein 1)
- NCK2 (NCK adaptor protein 2)
- NCKAP1 (NCK associated protein 1)
- NCKAP1L (NCK associated protein 1 like)
- NES (nestin)
- NF2 (NF2, moesin-ezrin-radixin like (MERLIN) tumor suppressor)
- NOX4 (NADPH oxidase 4)
- NPHS1 (NPHS1 adhesion molecule, nephrin)
- NTF3 (neurotrophin 3)
- NTRK3 (neurotrophic receptor tyrosine kinase 3)
- P2RX7 (purinergic receptor P2X 7)
- PAK1 (p21 (RAC1) activated kinase 1)
- PDXP (pyridoxal phosphatase)
- PFDN2 (prefoldin subunit 2)
- PFN1 (profilin 1)
- PFN2 (profilin 2)
- PLEK (pleckstrin)
- PLK4 (polo like kinase 4)
- PLXNA3 (plexin A3)
- PPM1E (protein phosphatase, Mg2+/Mn2+ dependent 1E)
- PPM1F (protein phosphatase, Mg2+/Mn2+ dependent 1F)
- PRKCE (protein kinase C epsilon)
- PROX1 (prospero homeobox 1)
- PSRC1 (proline and serine rich coiled-coil 1)
- PTK2B (protein tyrosine kinase 2 beta)
- PYCARD (PYD and CARD domain containing)
- RAC1 (Rac family small GTPase 1)
- RAPGEF3 (Rap guanine nucleotide exchange factor 3)
- RCC2 (regulator of chromosome condensation 2)
- RGCC (regulator of cell cycle)
- RGS2 (regulator of G protein signaling 2)
- RHOA (ras homolog family member A)
- RICTOR (RPTOR independent companion of MTOR complex 2)
- ROCK2 (Rho associated coiled-coil containing protein kinase 2)
- S100A10 (S100 calcium binding protein A10)
- SCIN (scinderin)
- SDC4 (syndecan 4)
- SEMA5A (semaphorin 5A)
- SERPINF2 (serpin family F member 2)
- SFRP1 (secreted frizzled related protein 1)
- SIRT2 (sirtuin 2)
- SLAIN2 (SLAIN family member 2)
- SMAD3 (SMAD family member 3)
- SORBS3 (sorbin and SH3 domain containing 3)
- SPAST (spastin)
- SPIRE1 (spire type actin nucleation factor 1)
- SPIRE2 (spire type actin nucleation factor 2)
- STMN2 (stathmin 2)
- SYNPO (synaptopodin)
- TAC1 (tachykinin precursor 1)
- TACR1 (tachykinin receptor 1)
- TEK (TEK receptor tyrosine kinase)
- TENM1 (teneurin transmembrane protein 1)
- TPM1 (tropomyosin 1)
- TRIM27 (tripartite motif containing 27)
- TRPV4 (transient receptor potential cation channel subfamily V member 4)
- VASP (vasodilator stimulated phosphoprotein)
- VIL1 (villin 1)
- VPS4B (vacuolar protein sorting 4 homolog B)
- WAS (WASP actin nucleation promoting factor)
- WASF1 (WASP family member 1)
- WASHC1 (WASH complex subunit 1)
- WASL (WASP like actin nucleation promoting factor)
- WHAMM (WASP homolog associated with actin, golgi membranes and microtubules)
- WNT11 (Wnt family member 11)
- WNT4 (Wnt family member 4)
